# IBRUTINIB

Organism: Homo sapiens
Source: Enrichr library DGIdb Drug Targets 2024
Set type: protein targets of a drug or compound
Resource: https://dgidb.org/

Genes (15):
- ATM (ATM serine/threonine kinase)
- BLK (BLK proto-oncogene, Src family tyrosine kinase)
- BMX (BMX non-receptor tyrosine kinase)
- BTK (Bruton tyrosine kinase)
- CSF3R (colony stimulating factor 3 receptor)
- EGFR (epidermal growth factor receptor)
- ERBB2 (erb-b2 receptor tyrosine kinase 2)
- FLT3 (fms related receptor tyrosine kinase 3)
- LYN (LYN proto-oncogene, Src family tyrosine kinase)
- MYC (MYC proto-oncogene, bHLH transcription factor)
- MYD88 (MYD88 innate immune signal transduction adaptor)
- PIM1 (Pim-1 proto-oncogene, serine/threonine kinase)
- PLCG2 (phospholipase C gamma 2)
- TP53 (tumor protein p53)
- YES1 (YES proto-oncogene 1, Src family tyrosine kinase)
